# glioma deregulated

Organism: Homo sapiens
Source: miEAA, Published Diseases mature

microRNAs (185):
hsa-let-7d-3p, hsa-let-7f-2-3p, hsa-let-7i-3p, hsa-miR-106a-3p, hsa-miR-106b-5p, hsa-miR-10b-3p, hsa-miR-1178-3p, hsa-miR-1179, hsa-miR-1180-3p, hsa-miR-1184, hsa-miR-1202, hsa-miR-1205, hsa-miR-1206, hsa-miR-1207-3p, hsa-miR-1207-5p, hsa-miR-1208, hsa-miR-1228-5p, hsa-miR-1231, hsa-miR-1234-3p, hsa-miR-1251-5p, hsa-miR-1252-5p, hsa-miR-1256, hsa-miR-1266-5p, hsa-miR-1268a, hsa-miR-1271-5p,
hsa-miR-1272, hsa-miR-1277-3p, hsa-miR-1282, hsa-miR-1283, hsa-miR-1305, hsa-miR-132-5p, hsa-miR-137-3p, hsa-miR-145-5p, hsa-miR-1471, hsa-miR-149-3p, hsa-miR-150-5p, hsa-miR-151a-3p, hsa-miR-151a-5p, hsa-miR-152-3p, hsa-miR-153-3p, hsa-miR-155-3p, hsa-miR-181a-3p, hsa-miR-182-5p, hsa-miR-1825, hsa-miR-183-3p, hsa-miR-186-5p, hsa-miR-1909-3p, hsa-miR-190a-5p, hsa-miR-191-5p, hsa-miR-1910-5p,
hsa-miR-1912-3p, hsa-miR-1913, hsa-miR-1914-5p, hsa-miR-1915-3p, hsa-miR-192-3p, hsa-miR-193a-5p, hsa-miR-195-3p, hsa-miR-198, hsa-miR-199b-3p, hsa-miR-199b-5p, hsa-miR-200a-3p, hsa-miR-200a-5p, hsa-miR-200b-5p, hsa-miR-20a-3p, hsa-miR-20a-5p, hsa-miR-21-3p, hsa-miR-212-3p, hsa-miR-215-5p, hsa-miR-218-5p, hsa-miR-219a-1-3p, hsa-miR-22-5p, hsa-miR-221-5p, hsa-miR-25-5p, hsa-miR-296-3p, hsa-miR-298,
hsa-miR-29c-5p, hsa-miR-300, hsa-miR-301a-3p, hsa-miR-301b-3p, hsa-miR-302a-5p, hsa-miR-30a-5p, hsa-miR-30d-3p, hsa-miR-31-3p, hsa-miR-31-5p, hsa-miR-32-5p, hsa-miR-328-3p, hsa-miR-330-3p, hsa-miR-338-3p, hsa-miR-33a-3p, hsa-miR-33a-5p, hsa-miR-33b-5p, hsa-miR-345-5p, hsa-miR-34a-5p, hsa-miR-361-5p, hsa-miR-362-5p, hsa-miR-367-3p, hsa-miR-373-3p, hsa-miR-376a-3p, hsa-miR-377-3p, hsa-miR-378a-5p,
hsa-miR-380-3p, hsa-miR-380-5p, hsa-miR-384, hsa-miR-422a, hsa-miR-432-3p, hsa-miR-450b-5p, hsa-miR-452-5p, hsa-miR-489-3p, hsa-miR-490-5p, hsa-miR-496, hsa-miR-498-5p, hsa-miR-502-5p, hsa-miR-505-3p, hsa-miR-509-3-5p, hsa-miR-509-5p, hsa-miR-511-5p, hsa-miR-512-5p, hsa-miR-513b-5p, hsa-miR-513c-5p, hsa-miR-515-5p, hsa-miR-516a-5p, hsa-miR-517-5p, hsa-miR-518a-5p, hsa-miR-518b, hsa-miR-518d-5p,
hsa-miR-518e-5p, hsa-miR-518f-5p, hsa-miR-519a-3p, hsa-miR-519a-5p, hsa-miR-519b-5p, hsa-miR-520a-3p, hsa-miR-520a-5p, hsa-miR-523-5p, hsa-miR-524-5p, hsa-miR-525-3p, hsa-miR-526b-5p, hsa-miR-527, hsa-miR-542-3p, hsa-miR-545-5p, hsa-miR-548b-3p, hsa-miR-548g-3p, hsa-miR-548p, hsa-miR-556-5p, hsa-miR-559, hsa-miR-564, hsa-miR-568, hsa-miR-569, hsa-miR-571, hsa-miR-581, hsa-miR-582-3p,
hsa-miR-582-5p, hsa-miR-584-5p, hsa-miR-593-5p, hsa-miR-600, hsa-miR-606, hsa-miR-607, hsa-miR-611, hsa-miR-614, hsa-miR-615-5p, hsa-miR-619-3p, hsa-miR-621, hsa-miR-623, hsa-miR-628-5p, hsa-miR-629-5p, hsa-miR-632, hsa-miR-633, hsa-miR-637, hsa-miR-646, hsa-miR-7-1-3p, hsa-miR-744-3p, hsa-miR-758-3p, hsa-miR-767-5p, hsa-miR-875-3p, hsa-miR-889-3p, hsa-miR-891a-5p,
hsa-miR-891b, hsa-miR-892a, hsa-miR-922, hsa-miR-92a-3p, hsa-miR-933, hsa-miR-934, hsa-miR-938, hsa-miR-942-5p, hsa-miR-96-3p, hsa-miR-99a-5p
